# Antecubital pterygium

Organism: Homo sapiens
Source: Human Phenotype Ontology gene annotations

Pterygium affecting the elbow. This is a cutaneous web that can lead to severe flexion contracture of the elbow joint. Antecubital pterygium can be unilateral, bilateral, symmetric, or asysmmetric.

Genes with this phenotype in their diseases (7):
- CHUK (component of inhibitor of nuclear factor kappa B kinase complex): Bartsocas-Papas syndrome 2 (OMIM:619339, 1/1)
- CHRNG (cholinergic receptor nicotinic gamma subunit): autosomal recessive multiple pterygium syndrome (OMIM:265000); Autosomal recessive multiple pterygium syndrome (ORPHA:2990, very frequent)
- KIF14 (kinesin family member 14): lethal fetal cerebrorenogenitourinary agenesis/hypoplasia syndrome (OMIM:616258, 1/2)
- IGF2 (insulin like growth factor 2): Silver-Russell syndrome 3 (OMIM:616489, 1/4)
- ADGRG6 (adhesion G protein-coupled receptor G6): lethal congenital contracture syndrome 9 (OMIM:616503, 1/4)
- MYH3 (myosin heavy chain 3): contractures, pterygia, and spondylocarpotarsal fusion syndrome 1A (OMIM:178110, 2/9); contractures, pterygia, and variable skeletal fusions syndrome 1B (OMIM:618469, 2/9); Autosomal recessive multiple pterygium syndrome (ORPHA:2990, very frequent)
- LMX1B (LIM homeobox transcription factor 1 beta): nail-patella syndrome (OMIM:161200, 15/123); Nail-patella syndrome (ORPHA:2614, occasional)

Identifier: HP:0009760
Synonyms: Pterygium cubitale; Webbed elbow
Parent terms: is a Pterygium
